Factor: TCF12 (transcription factor 12)
Organism: Homo sapiens
Source: ChIP-Atlas target genes
Method: ChIP-seq peaks within 1 kb of the transcription start site, averaged over public experiments; at most 1,000 genes are listed

Genes ranked by mean peak score (1000):
BNIP3L, C21orf58, SPATC1L, C3orf86P, SDE2, SLC45A4, MARCHF2, MOB1B, LYL1, RFX1, CHCHD2, DNAJB2, MTRNR2L2, MAN2A2, SP2, MRPL34, ZNF451, IL1R1, MTRNR2L8, VILL, ARSG, NFE2, SLC39A3, HEMGN, KIAA1586,
ZSCAN31, RUNX1T1, TCP11L2, FKBP8, BTNL10P, HHEX, SLFN14, MAP1LC3B2, LAMP1, S100Z, GYPB, SPECC1, HDAC6, DNM2, WDR74, PI16, UROD, ERMAP, ANPEP, NSFL1C, CASS4, GYPE, SLC25A25, RAB5B, PPOX,
HMBS, RIPOR3, POLM, TRIB1, H2AZ2, DDIT4, COXFA4, H4C12, NAIF1, CIC, TMCC1, ST6GAL1, AMPD3, IQGAP2, YJU2, SAMD4A, TMBIM1, SACK1A, MRPL38, REPIN1, CMIP, LRCH4, FBXO24, PITHD1, NUF2,
SP1, GP1BB, GET4, IBA57, PCIF1, CRKL, S100A2, NFKBIZ, PTMS, WASHC2C, SEPTIN9, POLDIP3, ATG4D, SYNRG, GUK1, DYNLL1, SVIP, IQSEC3, CCDC88A, MAST4, POR, PRR5, SPINK4, ZNF687, TM7SF3,
RHBDD1, RHOT1, RABEP2, FBH1, MAPK1IP1L, ISG20, PKM, ATP2C1, NPAS4, PPP6R1, ADORA2A, PPP1R16B, NME1-NME2, NME1, COX7A2L, SOD2, MYO18A, WASHC2A, DYNC2I1, USP15, TMEM248, TESMIN, SNX17, EIF2B4, STX16,
WTAP, TBL1X, UCKL1, DPY19L4, HERC1, GEMIN7, SLC25A37, PBLD, HNRNPH3, H4C11, USP9X, AP1M1, WRN, SIRT4, NFE2L2, TMEM9, SLC35E2A, TAL1, UBE2D3, EIF2D, OGDH, CTNNB1, DHX9, CD59, TRIP4,
STK17A, TOB1, RPS7, EVI5L, MBNL1, MAF1, CCAR2, KEAP1, KMT2A, FRA10AC1, TMEM87B, TATDN2, GSN, MYO1C, H6PD, ADPRS, GYPA, USP6NL, LPXN, STAU1, LATS1, HBP1, DMTN, ARL8B, KAZALD1,
KAT6A, ZCCHC3, RNF149, CYB561, NLK, NADK, OR52A1, H4C15, H4C14, RPLP1, RBL1, GPHRA, SLC39A13, MST1, FAM228B, TGFBR2, USP4, TMCC2, OST4, ZNF341, ABCB6, TSEN15, DYNLT2, ERMARD, LRRC37A3,
DUSP2, TRIM6-TRIM34, TRIM6, TFR2, HEXA, DCAF10, ELMO1, AXL, KYAT1, H4C4, FKBP1A, POLR3B, CPXM1, TACC1, PALB2, TOM1L2, DRC3, LRP6, FOXJ3, CSRNP1, TYW3, CRYZ, RNF220, STAU2, EHBP1L1,
OSBP, RAD51AP2, ABHD2, TTI2, DLC1, PSMD3, PRDM10, CARHSP1, TEX2, CD47, SF3A3, ICAM2, NFKBIA, ANKRD16, DCLRE1B, AP4B1, SMARCD2, TSR3, GNPTG, JMJD1C, GSE1, CPQ, CLTC, UNK, CPSF1,
HNRNPL, RABGGTA, MTF2, UCHL5, RO60, INTS1, KDM1A, MDC1, RAB37, CCRL2, GFUS, DENND4B, MRPL40, HIRA, CAB39, MEMO1, PLSCR2, H4C8, AP2S1, UBALD2, ZNF76, DNAJC25-GNG10, DNAJC25, ODC1, SSBP2,
H4C3, XTBD1, CNOT6, ORAI3, GORASP2, GBA1, BACH1, PCGF5, GPHRB, TJP2, RSAD1, MSL2, GTF2H2C, ELF2, STX18, ANK1, GPR108, CALR, CYBC1, LBR, NBEAL2, SLC25A51, AURKAIP1, ANKHD1-EIF4EBP3, ANKHD1,
ADAM17, NEURL2, CTSA, ANKRD28, DSTYK, FNTA, NDUFAF6, POLR2J3, HMGB1, ARHGAP4, ZNFX1, SCRIB, KRT8, SYPL1, LST1, KMT5A, TMPPE, GLB1, MTMR9, NDUFS3, KBTBD4, CHMP4B, SSBP1, EEF2K, UBASH3A,
ABCC5, AHCY, ZGPAT, ARFRP1, TYROBP, KLHL6, SLC39A8, INTS5, MARCHF7, RAD54L2, ASPSCR1, TMEM64, SIPA1, PIKFYVE, THAP1, CHRNA5, GTF2H2C_2, NDUFS7, HES1, ADNP, KLLN, ANGEL1, METTL9, KDM3A, TMEM123,
ALKBH7, WDR53, PIP4P2, MATCAP2, FBXO45, UBA6, PKIG, SREBF2, MED23, RPS19, WASL, POMZP3, ACYP2, ZNF740, CSAD, GATAD2A, CHPT1, HLTF, MYADM, FOXN2, MEF2C, CCNL1, KCTD2, ATP5PD, KCTD5,
ABCB8, TMEM259, HECTD1, MKRN2, EBAG9, KCNAB2, C11orf24, LMO7, CRLS1, MRPS23, PTEN, CA1, ISOC1, TLR9, FADD, KMT5C, BLVRB, RCE1, FOXO3, PET117, KAT14, SUV39H1, MCOLN1, RABGAP1L, TAGLN2,
CXCR5, SMG5, PRXL2B, IFRD2, KHSRP, ANKRD13D, KAT6B, STOML1, ZNF398, NOL7, RFT1, H2BC4, H2AC6, FMNL3, TRAPPC9, ZNF165, STAT1, PPIB, CNKSR3, F2RL3, POFUT1, PLAGL2, LUZP1, H4C2, HDGFL2,
TRPC4AP, KDM4B, NCOA7, SIX5, SCNM1, LYSMD1, GNAI2, CFLAR, PURB, HK1, INTS12, GSTCD, CCDC59, FASTKD1, HNMT, THRAP3, PPP2R2A, COQ9, CIAPIN1, SNAI1, NDRG1, CTTN, ASXL1, CLCN7, NOS3,
PLEC, COX5A, ODAD1, NCOA5, SIRT5, TMX4, PHF12, DIDO1, PRPSAP1, MMAA, CLDN2, GTF2H2, EIF1AD, BANF1, MRTFA, RAB11B, RBPJ, METTL21A, GPAM, RNF139, PLK3, ATP5F1B, SLC25A10, AKIRIN1, TCEA2,
KAT8, AZIN1, PGS1, DIS3L, FRG1, RPL27, STAT3, YTHDF1, PTOV1, CGGBP1, CALM1, ANLN, ALDH1A2, PPM1M, DCTN5, WDR36, SPN, SLC35E2B, VMA12, POLDIP2, NFYC, CDC25B, ATXN7L2, PFDN4, LFNG,
MRPL24, RAD23A, MAT2A, RHOT2, ELAC1, POLG, HIKESHI, SKIL, MSH2, SLC30A6, COPS7A, MGAT1, ADPGK, MLLT1, PDCD2, SNAP29, PWWP2A, PI4KA, NDUFAF3, DALRD3, SH3BP4, MCU, TAF5, SBNO2, ZNF491,
PLAG1, CHCHD7, CPA3, MAP3K8, ALG10B, PPM1A, IL33R, FLAD1, TF, RIMBP3C, RIMBP3B, DOK3, DNAJC11, VPS37C, RFESD, FOSL2, WIZ, NR1H3, ACP2, STK40, HTR5A, TAS1R1, NOL9, SRI, RGPD2,
RGPD1, GPCPD1, UBQLN4, LAMTOR2, FCHSD2, NRL, NFAT5, SHF, TMEM242, MARCHF8, MYL12B, TRIB3, WRNIP1, LONP1, DOT1L, CATSPERD, UBA52, CHD1L, LOC388282, ANTKMT, SLC35A3, RAD9A, PEX3, ADAT2, EXD2,
SERTAD3, PRKAB2, SNRPB2, UBFD1, EARS2, ARMH3, SARAF, NPAT, ATM, NUP107, ZNF202, ZBTB45, HSP90AB1, PRDX2, SLX9, SYTL2, NKIRAS1, USP32, CHMP7, TRAF3IP3, MTCH1, XKR7, R3HCC1, FAM178B, NIBAN3,
RAD23B, ARFGEF2, YTHDC1, GRAP2, CD2AP, SF3B6, BHLHE40, OGG1, SMAP1, JUP, QTGAL, RRP1B, HSF2BP, GP6, LAPTM5, VPS28, CBFA2T3, UBE2Z, PICALM, YWHAH-AS1, DCAKD, TCF12, GGT7, MRPL44, DPP9,
DIAPH1, ARHGEF1, RUSF1, SMAD7, NCBP3, ILF3, TRMT2A, RANBP1, NCOA4, KMT2E, TOMM40, ZNF668, PAFAH2, SKIC2, NELFE, DENND2B, ZNF25, TSPAN4, NFKBID, SPMIP8, RBSN, SERP1, EIF2A, PIK3R1, MAPKAPK5,
COPS7B, GARS1, KRR1, C18orf32, RASGRP3, RELT, GSPT1, CXCL8, RPL8, TACO1, ZFP69B, SEC31A, IRF2BPL, CAT, UHRF2, NUMBL, PPRC1, MORC3, MRPL53, USPL1, PTK2, FTH1, RBBP5, WASHC4, CCDC146,
NDST2, HEATR5A, ERLIN2, EIF4A3, ARHGAP22, LRP12, GOLGA1, BMS1, SLC44A1, LOC100287896, LIPT2, GINM1, BAX, RAB4B, SLX1B, SLX1A, MOB4, BOLA2B, BOLA2, OXR1, KLHL12, SEH1L, TUBGCP3, CHIC2, SLC26A11,
SGSH, MTIF2, SERPINB1, RAB5IF, RILP, ABHD12, TRMU, ANXA4, YARS1, TIGAR, FAM76B, CEP57, C6orf89, RAB18, DCP1A, PARK7, ANKRD40, NARF, CAPRIN2, TMEM160, LAX1, ZNF696, INAFM2, CEP85L, CALM2,
CDC16, ADSS2, DMAP1, KRI1, SHANK3, ATF3, STK32C, LRRC27, ZNF143, TSPAN10, NPLOC4, PIAS4, NSUN6, AMD1, UBE2L3, IPO4, DCAF7, PODNL1, ZSWIM3, RBM15B, ACOT8, ACOX3, RASSF5, LNPEP, FAM168A,
ELOVL1, ALG5, PEX5, ATL3, KAT7, AP3S2, RBM17, EP400, IPO9, SLC14A1, GMDS, HEXD, CAMTA1, MRPL21, LIMS1, IGHMBP2, UBA2, DR1, ASPH, NCOA3, CBFA2T2, NOM1, CDKL3, NIBAN2, MORF4L1,
DRAP1, C11orf68, OSGIN2, GTF3C3, ADCK5, SLC25A28, EZR, UBE2S, HIF1A, ZZZ3, RER1, MORN1, MICU2, FKBP5, MIA3, SH2B3, XPO6, CYRIB, CITED2, DCAF15, SCAND1, DESI2, NOXA1, DMTF1, ANKRD36C,
CDIPT, GZF1, CTDP1, GCN1, SSX2IP, BOLA3, ENTPD6, MDM2, MAPK8IP3, BOD1L1, ADI1, TFRC, HPS4, ZBTB40, MTG1, CNNM2, ZNF770, ZNF623, CTHRC1, TRERF1, ARHGAP23, SAR1B, FAM149B1, ECD, ALG10,
BANP, TRAPPC3, ATRN, RFFL, ING5, TIMM10, MXI1, GTF2H3, EIF2B1, MYL12A, HSPE1-MOB4, HSPE1, HSPD1, TBX19, ID1, VDAC2, HNRNPUL1, RPL6, AFF1, GPT2, COMMD9, SLBP, TPRKB, RHEB, SSNA1,
ANAPC2, TIMM22, ITGB1, ATAD2B, GBE1, RNF138, CLASP2, VPS72, MFAP4, RNF114, JUND, GGA1, DHRS13, RPS20, CLN6, ZFAND6, HEPACAM2, NDUFAF5, MCMBP, ESF1, STXBP5, NT5C, YPEL1, SPOP, CDC25C,
TEPSIN, NDUFAF8, FBXO31, EFCAB13, SURF6, MRPS18C, HELQ, USP36, AVPI1, RAB6A, DNAJC1, NOMO3, AAK1, UBE2Q1, SUFU, AP5Z1, HMX3, ARHGEF7, MACROD1, DERA, BCAR3, LRFN4, PSMD11, FAF1, TGFB1,
GPR150, BPTF, PRRG2, NOSIP, LRRC59, ACBD4, PLEKHG4, PRRC2B, SEC13, NFX1, DDX23, LIMA1, TIPARP, PACSIN2, ATP13A1, RMND1, GFOD1, NOL11, ATP6V1B2, RNF145, CFAP20, NDUFAB1, UBXN8, LZTFL1, DGAT1,
CD63, ZC3H6, TMEM41A, HNRNPD, ACBD6, MADD, VPS29, RAD9B, RAB3IL1, EPB42, BIN2, SLC35F5, ANKRD36, TBL3, FAM53C, PRKAG2, PTBP1, ZNF787, AQP8, TFAP4, PGAM5, MPG, MARCHF6, KANSL3, GCFC2,
STRADA, PTPRCAP, HTRA2, NNMT, VPS37A, PC, CNOT7, ITGAV, SEC14L1, POLR3E, CDC42SE2, UBE2V2, GCSAML, TRMT61B, RMC1, USP48, SLTM, SRRD, ATG16L2, DNAAF2, PRMT3, WASHC5, NSMCE2, TMEM184A, LSM5,
ZNF639, SRXN1, MAP1LC3B, RAP2B, USP30, AGK, STIP1, ITGA2B, PABPN1, TTC39A, RPS26, SMG8, ANP32E, SELENOH, KAT5, CLK3, ANKRD1, ZNF3, TMEM60, PHTF2, PPM1H, SLC33A2, LASP1, PSMD8, E2F4
